Gene set: ICK
Species: Homo sapiens
Database: Harmonizome dataset Kinase Library Serine Threonine Kinome Atlas
Description: intestinal cell (MAK-like) kinase. Eukaryotic protein kinases are enzymes that belong to a very extensive family of proteins which share a conserved catalytic core common with both serine/threonine and tyrosine protein kinases. This gene encodes an intestinal serine/threonine kinase harboring a dual phosphorylation site found in mitogen-activating protein (MAP) kinases. The protein localizes to the intestinal crypt region and is thought to be important in intestinal epithelial cell proliferation and differentiation. Alternative splicing has been observed at this locus and two variants, encoding the same isoform, have been identified. [provided by RefSeq, Jul 2008] (NCBI Entrez Gene Database, 22858)
Set type: kinase
Association: substrate-kinase associations from high-thorughput phosphoproteomics data
Measurement: protein phosphorylation by PSPA

Genes (100):
- NCBP3 (nuclear cap binding subunit 3)
- CBARP (CACN subunit beta associated regulatory protein)
- PROB1 (proline rich basic protein 1)
- EPC1 (enhancer of polycomb 1)
- ATXN2 (ataxin 2)
- MICALL2 (MICAL like 2)
- SYNPO2L (synaptopodin 2 like)
- MAP7D1 (MAP7 domain containing 1)
- RBM17 (RNA binding motif protein 17)
- SOX5 (SRY-box transcription factor 5)
- COL4A2 (collagen type IV alpha 2 chain)
- SLBP (stem-loop histone mRNA binding protein)
- TTN (titin)
- MED13 (mediator complex subunit 13)
- SPEN (spen family transcriptional repressor)
- RABGAP1L (RAB GTPase activating protein 1 like)
- RPUSD1 (RNA pseudouridine synthase domain containing 1)
- MKI67 (marker of proliferation Ki-67)
- TRA2B (transformer 2 beta homolog)
- GFI1 (growth factor independent 1 transcriptional repressor)
- VRK3 (VRK serine/threonine kinase 3)
- WASF1 (WASP family member 1)
- SIRT6 (sirtuin 6)
- ATN1 (atrophin 1)
- CADPS (calcium dependent secretion activator)
- PCLO (piccolo presynaptic cytomatrix protein)
- NFATC3 (nuclear factor of activated T cells 3)
- GON7 (GON7 subunit of KEOPS complex)
- PHLDB1 (pleckstrin homology like domain family B member 1)
- PPM1J (protein phosphatase, Mg2+/Mn2+ dependent 1J)
- CASKIN1 (CASK interacting protein 1)
- HIVEP2 (HIVEP zinc finger 2)
- LSM11 (LSM11, U7 small nuclear RNA associated)
- SHROOM3 (shroom family member 3)
- ADRB1 (adrenoceptor beta 1)
- GTF2I (general transcription factor IIi)
- NHSL1 (NHS like 1)
- CREBZF (CREB/ATF bZIP transcription factor)
- FLJ22184
- TANC2 (tetratricopeptide repeat, ankyrin repeat and coiled-coil containing 2)
- KBTBD11 (kelch repeat and BTB domain containing 11)
- MICAL3 (microtubule associated monooxygenase, calponin and LIM domain containing 3)
- ZZZ3 (zinc finger ZZ-type containing 3)
- GIGYF2 (GRB10 interacting GYF protein 2)
- INO80C (INO80 complex subunit C)
- PEX39 (peroxisomal biogenesis factor 39)
- AMPH (amphiphysin)
- PLEKHA4 (pleckstrin homology domain containing A4)
- ZNF777 (zinc finger protein 777)
- SUDS3 (SIN3A corepressor complex component SDS3)
- COL14A1 (collagen type XIV alpha 1 chain)
- PARD3 (par-3 family cell polarity regulator)
- YRDC (yrdC N6-threonylcarbamoyltransferase domain containing)
- ENOX2 (ecto-NOX disulfide-thiol exchanger 2)
- CCDC74B (coiled-coil domain containing 74B)
- MPLKIP (M-phase specific PLK1 interacting protein)
- GATAD2A (GATA zinc finger domain containing 2A)
- ZC3H13 (zinc finger CCCH-type containing 13)
- APC (APC regulator of Wnt signaling pathway)
- PAGR1 (PAXIP1 associated glutamate rich protein 1)
- SRRM1 (serine and arginine repetitive matrix 1)
- NFATC4 (nuclear factor of activated T cells 4)
- CRACD (capping protein inhibiting regulator of actin dynamics)
- RASL11A (RAS like family 11 member A)
- PPP1R13L (protein phosphatase 1 regulatory subunit 13 like)
- GAS2L1 (growth arrest specific 2 like 1)
- TBKBP1 (TBK1 binding protein 1)
- ZFHX3 (zinc finger homeobox 3)
- SIPA1 (signal-induced proliferation-associated 1)
- FANCM (FA complementation group M)
- MTX1 (metaxin 1)
- UBA6 (ubiquitin like modifier activating enzyme 6)
- ZNF513 (zinc finger protein 513)
- XIRP2 (xin actin binding repeat containing 2)
- SCAF11 (SR-related CTD associated factor 11)
- SPTBN1 (spectrin beta, non-erythrocytic 1)
- MED9 (mediator complex subunit 9)
- C16orf54 (chromosome 16 open reading frame 54)
- METTL14 (methyltransferase 14, N6-adenosine-methyltransferase non-catalytic subunit)
- CTAG2 (cancer/testis antigen 2)
- SHKBP1 (SH3KBP1 binding protein 1)
- FBRS (fibrosin)
- BTBD10 (BTB domain containing 10)
- MAST2 (microtubule associated serine/threonine kinase 2)
- DGKQ (diacylglycerol kinase theta)
- HIRIP3 (HIRA interacting protein 3)
- KIF1C (kinesin family member 1C)
- ASCL2 (achaete-scute family bHLH transcription factor 2)
- KIF19 (kinesin family member 19)
- APBA1 (amyloid beta precursor protein binding family A member 1)
- MORC2 (MORC family CW-type zinc finger 2)
- REV3L (REV3 like, DNA directed polymerase zeta catalytic subunit)
- CASS4 (Cas scaffold protein family member 4)
- HSF1 (heat shock transcription factor 1)
- TAF3 (TATA-box binding protein associated factor 3)
- DLG5 (discs large MAGUK scaffold protein 5)
- CCDC74A (coiled-coil domain containing 74A)
- INPP5E (inositol polyphosphate-5-phosphatase E)
- SETD1A (SET domain containing 1A, histone lysine methyltransferase)
- MAP2K1 (mitogen-activated protein kinase kinase 1)
